Synaptic term: presynaptic ribosome
Species: Homo sapiens
Database: SynGO
GO term: SYNGO:presyn_ribosome

Annotated genes (52):
- RPL10 (ribosomal protein L10): PMID 16452087 ()
- RPL10A (ribosomal protein L10a): PMID 16452087 ()
- RPL11 (ribosomal protein L11): PMID 15020595 ()
- RPL12 (ribosomal protein L12): PMID 25211037 ()
- RPL13 (ribosomal protein L13): PMID 25211037 ()
- RPL13A (ribosomal protein L13a): PMID 25211037 ()
- RPL14 (ribosomal protein L14): PMID 25211037 ()
- RPL15 (ribosomal protein L15): PMID 25211037 ()
- RPL17 (ribosomal protein L17): PMID 25211037 ()
- RPL18 (ribosomal protein L18): PMID 15020595 ()
- RPL22 (ribosomal protein L22): PMID 27321671 (intacttissue, em, wffluo, knockout)
- RPL23 (ribosomal protein L23): PMID 25211037 ()
- RPL23A (ribosomal protein L23a): PMID 25211037 ()
- RPL24 (ribosomal protein L24): PMID 16452087 ()
- RPL26 (ribosomal protein L26): PMID 25211037 ()
- RPL27 (ribosomal protein L27): PMID 25211037 ()
- RPL27A (ribosomal protein L27a): PMID 25211037 ()
- RPL28 (ribosomal protein L28): PMID 25211037 ()
- RPL29 (ribosomal protein L29): PMID 16452087 ()
- RPL32 (ribosomal protein L32): PMID 25211037 ()
- RPL34 (ribosomal protein L34): PMID 25211037 ()
- RPL35 (ribosomal protein L35): PMID 25211037 ()
- RPL35A (ribosomal protein L35a): PMID 25211037 ()
- RPL36 (ribosomal protein L36): PMID 16452087 ()
- RPL36A (ribosomal protein L36a): PMID 25211037 ()
- RPL37 (ribosomal protein L37): PMID 16452087 ()
- RPL37A (ribosomal protein L37a): PMID 25211037 ()
- RPL38 (ribosomal protein L38): PMID 16452087 ()
- RPL4 (ribosomal protein L4): PMID 16452087 ()
- RPL5 (ribosomal protein L5): PMID 16635246 ()
- RPL6 (ribosomal protein L6): PMID 16635246 ()
- RPL7 (ribosomal protein L7): PMID 16452087 ()
- RPL7A (ribosomal protein L7a): PMID 16452087 ()
- RPL8 (ribosomal protein L8): PMID 16452087 ()
- RPL9 (ribosomal protein L9): PMID 16452087 ()
- RPLP0 (ribosomal protein lateral stalk subunit P0): PMID 14532281 ()
- RPLP2 (ribosomal protein lateral stalk subunit P2): PMID 16452087 ()
- RPS10 (ribosomal protein S10): PMID 25211037 ()
- RPS11 (ribosomal protein S11): PMID 25211037 ()
- RPS12 (ribosomal protein S12): PMID 25211037 ()
- RPS13 (ribosomal protein S13): PMID 15020595 ()
- RPS14 (ribosomal protein S14): PMID 25211037 ()
- RPS15A (ribosomal protein S15a): PMID 25211037 ()
- RPS16 (ribosomal protein S16): PMID 25211037 ()
- RPS24 (ribosomal protein S24): PMID 25211037 ()
- RPS26 (ribosomal protein S26): PMID 25211037 ()
- RPS27 (ribosomal protein S27): PMID 23071613 (intacttissue, msms, generic, none)
- RPS27A (ribosomal protein S27a): PMID 25211037 ()
- RPS28 (ribosomal protein S28): PMID 25211037 ()
- RPS5 (ribosomal protein S5): PMID 25211037 ()
- RPS6 (ribosomal protein S6): PMID 27764673 (intacttissue, hires, antibody)
- UBA52 (ubiquitin A-52 residue ribosomal protein fusion product 1): PMID 16452087 ()
